GO term: COPII-coated ER to Golgi transport vesicle
Species: Bos taurus
Database: Gene Ontology annotations
Description: A vesicle with a coat formed of the COPII coat complex proteins. The COPII coat complex is formed by the Sec23p/Sec24p and the Sec13p/Sec31p heterodimers. COPII-associated vesicles transport proteins from the rough endoplasmic reticulum to the Golgi apparatus (anterograde transport).
Identifier: GO:0030134
Synonyms: COPII-associated ER to Golgi transport vesicle; COPII-associated vesicle; COPII-coated vesicle
Parent terms: is a coated vesicle
Child terms with annotated genes: ER to Golgi transport vesicle membrane (27)
Aspect: cellular component
Evidence codes: IBA biological aspect of ancestor; IEA electronic annotation; ISS sequence or structural similarity

Genes annotated directly (5):
- KLHL12 (kelch like family member 12): is active in, IBA | located in, ISS; IEA
- SEC23A (SEC23 homolog A, COPII coat complex component): located in, IEA
- STX17 (syntaxin 17): located in, ISS
- VANGL2 (VANGL planar cell polarity protein 2): located in, IEA
- YIPF5 (Yip1 domain family member 5): located in, IEA

Genes annotated directly: is active in, IBA (15):
CNIH4, DDHD2, E1BE23, ERGIC3, G5E666, LMAN2L, TEX261, TMED1, TMED10, TMED3, TMED4, TMED5, TMED6, TMED9, YIF1A

Further genes annotated to more specific terms (24):
SREBF1, SEC24B, SCAP, SEC24A, VMA21, SAR1B, SEC31A, SREBF2, SEC31B, SAR1A, SEC16A, SEC13, SEC23B, SEC24C, PDCD6, SEC24D, SEC16B, GOSR2, CIDEB, SEC23IP, SLC30A5, PEF1, USO1, VTI1B
